# Ectopic pregnancy

Organism: Homo sapiens
Source: Enrichr library Jensen DISEASES
Set type: genes associated with a disease
Resource: http://diseases.jensenlab.org/

Genes (22):
ADAM12, HCG21, CALY, HSA-MIR-323A-3P, HSA-MIR-517A-3P, LIF, PAEP, OLFM1, CSH2, FST, PAPPA, CSH1, FAS-AS1, SH3BP5, CRISP3, HCG25, ISM2, AKTIP, PROKR1, HSA-MIR-525-3P, HCG24, PZP
